Life stage: 442 min post first-cleavage Ce
Species: Caenorhabditis elegans
Database: WormBase development annotations
Description: The time period encompassing the 442nd minute post first cleavage at 20 Centigrade with respect to Sulston's lineage tree.
Identifier: WBls:0000553
Parent terms: is a occurrent; is a C. elegans life stage occurring during 1.5-fold embryo; part of 1.5-fold embryo Ce

Genes expressed at this stage: WBPaper00040986 (56):
- alr-1 (Homeobox ARX homolog alr-1)
- ama-1 (DNA-directed RNA polymerase II subunit RPB1)
- attf-4 (AT hook-containing protein attf-4)
- C25D7.10 (TPT domain-containing protein)
- C50F7.5 (Basic proline-rich protein)
- cdc-5L (Cell division cycle 5-like protein)
- ceh-16 (Homeobox protein engrailed-like ceh-16)
- ceh-21 (Homeobox protein ceh-21)
- ceh-41 (Homeobox domain-containing protein)
- ceh-43 (Homeobox domain-containing protein;Homeobox protein ceh-43)
- ceh-6 (Homeobox protein ceh-6)
- cep-1 (Transcription factor cep-1)
- cnd-1 (Neurogenic differentiation factor 1)
- dhhc-10 (Palmitoyltransferase)
- die-1 (C2H2-type domain-containing protein)
- dsl-1 (Delta-like protein dsl-1)
- egl-27 (Egg-laying defective protein 27;GATA-type domain-containing protein)
- egl-5 (Homeobox protein egl-5)
- elt-1 (GATA-type domain-containing protein;Transcription factor elt-1)
- elt-6 (Transcription factor elt-6)
- eor-1 (C2H2-type domain-containing protein;Zinc finger protein)
- F21D5.9 (C2H2-type domain-containing protein)
- fkh-4 (Forkhead box protein fkh-4)
- gadr-1 (pseudo)
- ges-1 (Gut esterase 1)
- glp-1 (glp-1/Notch intracellular domain)
- lin-26 (Transcription factor lin-26)
- lin-39 (Homeobox protein lin-39)
- lsy-27 (Zinc finger protein lsy-27)
- mab-5 (Homeobox protein mab-5)
- madf-10 (MADF domain-containing protein)
- mnm-2 (Zinc finger protein mnm-2)
- moe-3 (CCCH-type zinc finger protein moe-3)
- myrf-2 (Myelin regulatory factor homolog 2, N-terminal)
- nfyb-1 (Nuclear transcription factor Y subunit nfyb-1)
- nhr-171 (Nuclear receptor domain-containing protein)
- nhr-23 (Nuclear hormone receptor family member nhr-23)
- nhr-25 (Nuclear hormone receptor family member nhr-25)
- nhr-49 (NR LBD domain-containing protein;Nuclear hormone receptor family member nhr-49)
- nhr-68 (NR LBD domain-containing protein;Nuclear hormone receptor family member nhr-68)
- nhr-69 (Nuclear hormone receptor family member nhr-69)
- pal-1 (Homeobox protein pal-1)
- pgp-3 (Multidrug resistance protein pgp-3)
- pha-4 (Defective pharyngeal development protein 4)
- R144.3 (C2H2-type domain-containing protein)
- rad-54.L2 (Helicase ARIP4;Helicase ATP-binding domain-containing protein)
- rbm-26 (C3H1-type domain-containing protein;RRM domain-containing protein)
- saeg-2 (Suppressor of activated egl-4 protein 2)
- sdz-28 (BTB domain-containing protein)
- sup-37 (C2H2-type domain-containing protein)
- swsn-7 (ARID domain-containing protein;SWI/SNF chromatin remodeling complex subunit swsn-7)
- tbx-8 (T-box transcription factor tbx-8)
- tps-2 (Alpha,alpha-trehalose-phosphate synthase;Trehalose-6-phosphate phosphatase C-terminal domain-containing protein)
- ttx-3 (LIM/homeobox protein ttx-3)
- unc-130 (Forkhead box protein unc-130)
- zip-8 (bZIP transcription factor 8)
